Organism: Sus scrofa
Source: Gene Ontology annotations
Aspect: cellular component
Evidence codes: IEA electronic annotation

Genes annotated directly: is active in, IEA (6):
ADRA2A, CHRNA4, CHRNA5, FLOT1, SLC18A2, SV2C

GO term: dopaminergic synapse
A synapse that uses dopamine as a neurotransmitter.
Identifier: GO:0098691
Parent terms: is a synapse
